Relations of Homo sapiens DNASE1L3 in curated interaction databases, through Pathway Commons

DNASE1L3 interacts with ACE (IntAct) [PMID 24502978]; ACOT7 (IntAct) [PMID 24502978]; ACSBG1 (IntAct) [PMID 24502978]; AHSA1 (IntAct) [PMID 24502978]; ATAD2 (IntAct) [PMID 24502978]; CD247 (IntAct) [PMID 24502978]; CFLAR (IntAct) [PMID 24502978]; CYSRT1 (IntAct/BioGRID) [PMID 32296183]; DHX9 (IntAct) [PMID 24502978]; DNHD1 (IntAct) [PMID 24502978]; EEF1G (IntAct) [PMID 24502978]; EIF5A (IntAct) [PMID 24502978]; EWSR1 (IntAct) [PMID 24502978]; H2AZ2 (IntAct) [PMID 24502978]; H2BC21 (IntAct/BioGRID) [PMID 30021884]; H4C1 (IntAct) [PMID 24502978]; H4C11 (IntAct) [PMID 24502978]; H4C12 (IntAct) [PMID 24502978]; H4C13 (IntAct) [PMID 24502978]; H4C14 (IntAct) [PMID 24502978]; H4C15 (IntAct) [PMID 24502978]; H4C16 (IntAct) [PMID 24502978]; H4C2 (IntAct) [PMID 24502978]; H4C3 (IntAct) [PMID 24502978]; H4C4 (IntAct) [PMID 24502978].
DNASE1L3 interacts with H4C5 (IntAct) [PMID 24502978]; H4C6 (IntAct) [PMID 24502978]; H4C8 (IntAct) [PMID 24502978]; H4C9 (IntAct) [PMID 24502978]; HNRNPA3 (IntAct) [PMID 24502978]; HNRNPCL2 (IntAct) [PMID 24502978]; HNRNPH1 (IntAct) [PMID 24502978]; HNRNPU (IntAct) [PMID 24502978]; IQANK1 (IntAct) [PMID 24502978]; KRTAP5-9 (IntAct/BioGRID) [PMID 32296183]; LRPPRC (IntAct) [PMID 24502978]; MACROH2A1 (IntAct) [PMID 24502978]; NAP1L1 (IntAct) [PMID 24502978]; NLGN1 (IntAct) [PMID 24502978]; NOLC1 (IntAct) [PMID 24502978]; NPM1 (IntAct) [PMID 24502978]; NSUN5P2 (IntAct) [PMID 24502978]; NUP205 (IntAct) [PMID 24502978]; PRKDC (IntAct) [PMID 24502978]; PWP2 (IntAct) [PMID 24502978]; RAB1A (IntAct) [PMID 24502978]; RALY (IntAct) [PMID 24502978]; RALYL (IntAct) [PMID 24502978]; RIC1 (IntAct) [PMID 24502978]; RPS27A (IntAct) [PMID 24502978].
DNASE1L3 interacts with SF3B3 (IntAct) [PMID 24502978]; SKOR1 (IntAct) [PMID 24502978]; SLC25A5 (IntAct) [PMID 24502978]; TMF1 (IntAct) [PMID 24502978].